Organism: Mus musculus (genes given as human orthologs)
Source: Harmonizome dataset MPO Gene-Phenotype Associations
Set type: phenotype
Association: gene-phenotype associations from phenotyping studies of knockout mice
Measurement: association by various assays depending on phenotype

Genes (8):
- AGTR1 (angiotensin II receptor type 1)
- CYP11B2 (cytochrome P450 family 11 subfamily B member 2)
- NPR1 (natriuretic peptide receptor 1)
- REN (renin)
- SLC12A1 (solute carrier family 12 member 1)
- SLC4A5 (solute carrier family 4 member 5)
- SUCNR1 (succinate receptor 1)
- TGFB1 (transforming growth factor beta 1)

Set: decreased circulating renin level
An decreased level of renin (PRO:000013883) in the blood. (Human Phenotype Ontology, HP_0003351)
Link: http://www.informatics.jax.org/searches/Phat.cgi?id=MP:0003353
